Vandetanib
Homo sapiens, DSigDB

Evidence: kinase inhibitor profiling, FDA panel

Targets (55):
- ABL1 (ABL proto-oncogene 1, non-receptor tyrosine kinase): Kd 16.0 nM; Kd 33.0 nM; Kd 15.0 nM; Kd 20.0 nM
- ABL2 (ABL proto-oncogene 2, non-receptor tyrosine kinase): Kd 69.0 nM; 14.01% of control activity at 0.5uM
- ACVR1 (activin A receptor type 1): Kd 150.0 nM
- ACVRL1 (activin A receptor like type 1): Kd 470.0 nM
- AXL (AXL receptor tyrosine kinase): Kd 250.0 nM
- BLK (BLK proto-oncogene, Src family tyrosine kinase): Kd 66.0 nM
- BMPR1B (bone morphogenetic protein receptor type 1B): Kd 240.0 nM
- DDR1 (discoidin domain receptor tyrosine kinase 1): Kd 11.0 nM
- DDR2 (discoidin domain receptor tyrosine kinase 2): Kd 320.0 nM
- EGFR (epidermal growth factor receptor): Kd 12.0 nM; Kd 11.0 nM; Kd 230.0 nM; Kd 4.8 nM
- EPHA1 (EPH receptor A1): Kd 230.0 nM
- EPHA5 (EPH receptor A5): Kd 240.0 nM
- EPHA6 (EPH receptor A6): Kd 50.0 nM; 3.27% of control activity at 0.5uM
- EPHA8 (EPH receptor A8): Kd 91.0 nM
- EPHB1 (EPH receptor B1): Kd 290.0 nM
- EPHB2 (EPH receptor B2): Kd 440.0 nM
- EPHB4 (EPH receptor B4): Kd 520.0 nM; 13.0% of control activity at 0.5uM
- EPHB6 (EPH receptor B6): Kd 76.0 nM
- ERBB3 (erb-b2 receptor tyrosine kinase 3): Kd 160.0 nM
- ERBB4 (erb-b2 receptor tyrosine kinase 4): Kd 480.0 nM
- FGFR1 (fibroblast growth factor receptor 1): Kd 560.0 nM
- FGR (FGR proto-oncogene, Src family tyrosine kinase): Kd 270.0 nM
- FLT1 (fms related receptor tyrosine kinase 1): Kd 260.0 nM
- FLT3 (fms related receptor tyrosine kinase 3): Kd 560.0 nM; Kd 830.0 nM; Kd 850.0 nM; Kd 190.0 nM
- FRK (fyn related Src family tyrosine kinase): Kd 170.0 nM
- FYN (FYN proto-oncogene, Src family tyrosine kinase): Kd 360.0 nM
- GAK (cyclin G associated kinase): Kd 86.0 nM
- HCK (HCK proto-oncogene, Src family tyrosine kinase): Kd 360.0 nM
- IRAK4 (interleukin 1 receptor associated kinase 4): Kd 75.0 nM
- KDR (kinase insert domain receptor): Kd 820.0 nM; Ki 6.30957 nM; 12.55% of control activity at 0.5uM
- KIT (KIT proto-oncogene, receptor tyrosine kinase): Kd 180.0 nM; Kd 290.0 nM; Kd 420.0 nM; Kd 34.0 nM
- LCK (LCK proto-oncogene, Src family tyrosine kinase): Kd 17.0 nM; 3.59% of control activity at 0.5uM
- LTK (leukocyte receptor tyrosine kinase): Kd 550.0 nM
- LYN (LYN proto-oncogene, Src family tyrosine kinase): Kd 110.0 nM; 10.85% of control activity at 0.5uM
- MAP2K5 (mitogen-activated protein kinase kinase 5): Kd 49.0 nM
- MAP3K19 (mitogen-activated protein kinase kinase kinase 19): Kd 980.0 nM
- MAP4K5 (mitogen-activated protein kinase kinase kinase kinase 5): Kd 450.0 nM
- MKNK1 (MAPK interacting serine/threonine kinase 1): Kd 360.0 nM
- PDGFRA (platelet derived growth factor receptor alpha): Kd 230.0 nM
- PDGFRB (platelet derived growth factor receptor beta): Kd 88.0 nM
- PLK4 (polo like kinase 4): Kd 620.0 nM
- PTK6 (protein tyrosine kinase 6): Kd 160.0 nM; 7.28% of control activity at 0.5uM
- RET (ret proto-oncogene): Kd 14.0 nM; Kd 34.0 nM; 3.93% of control activity at 0.5uM
- RIPK2 (receptor interacting serine/threonine kinase 2): Kd 4.6 nM
- RIPK4 (receptor interacting serine/threonine kinase 4): Kd 620.0 nM
- RPS6KA1 (ribosomal protein S6 kinase A1): Kd 400.0 nM
- RPS6KA6 (ribosomal protein S6 kinase A6): Kd 240.0 nM
- SIK2 (salt inducible kinase 2): Kd 430.0 nM
- SLK (STE20 like kinase): Kd 95.0 nM
- SRC (SRC proto-oncogene, non-receptor tyrosine kinase): Kd 70.0 nM; 11.03% of control activity at 0.5uM
- STK10 (serine/threonine kinase 10): Kd 81.0 nM
- STK35 (serine/threonine kinase 35): Kd 56.0 nM
- TEK (TEK receptor tyrosine kinase): Kd 1000.0 nM
- TYRO3 (TYRO3 protein tyrosine kinase): Kd 93.0 nM
- YES1 (YES proto-oncogene 1, Src family tyrosine kinase): Kd 120.0 nM; 11.34% of control activity at 0.5uM
